Organism: Homo sapiens
Source: KEA3, mentha library
Content: binding partners from mentha

Interacting proteins (12):
- ASF1A (anti-silencing function 1A histone chaperone)
- ASF1B (anti-silencing function 1B histone chaperone)
- ELAVL1 (ELAV like RNA binding protein 1)
- HELZ (helicase with zinc finger)
- MARF1 (meiosis regulator and mRNA stability factor 1)
- PABPC1 (poly(A) binding protein cytoplasmic 1)
- PABPC3 (poly(A) binding protein cytoplasmic 3)
- PAN2 (poly(A) specific ribonuclease subunit PAN2)
- SVIL (supervillin)
- TNRC6A (trinucleotide repeat containing adaptor 6A)
- TNRC6B (trinucleotide repeat containing adaptor 6B)
- TNRC6C (trinucleotide repeat containing adaptor 6C)

Kinase: PAN3 (poly(A) specific ribonuclease subunit PAN3)
